GO Biological Process Annotations 2025
Organism: Homo sapiens
Source: Harmonizome
curated annotations of genes with biological processes

OSR1 (renal interstitial fibroblast development; The process whose specific outcome is the progression of a renal interstitial fibroblast over time, from its formation to the mature structure. (Gene Ontology, GO_0072141))
CDS2, CHEK2, TAMM41 (CDP-diacylglycerol metabolic process; The chemical reactions and pathways involving CDP-diacylglycerol, CDP-1,2-diacylglycerol, a substance composed of diacylglycerol in glycosidic linkage with cytidine diphosphate. It is a common intermediate in phospholipid biosynthesis. (Gene Ontology, GO_0046341))
NUDT12, NUDT13, NUDT17 (NADP catabolic process; The chemical reactions and pathways resulting in the breakdown of nicotinamide-adenine dinucleotide phosphate, a coenzyme involved in many redox and biosynthetic reactions; catabolism may be of either the oxidized form, NADP, or the reduced form, NADPH. (Gene Ontology, GO_0006742))
SLC66A1, SLC7A1 (lysine transport; The directed movement of lysine, 2,6-diaminohexanoic acid, into, out of or within a cell, or between cells, by means of some agent such as a transporter or pore. (Gene Ontology, GO_0015819))
CCL19, CCL21, IGF1, RAB1A, RAB1B (positive regulation of glycoprotein metabolic process; Any process that activates or increases the frequency, rate or extent of glycoprotein metabolic process. (Gene Ontology, GO_1903020))
CCR7, FUT7 (regulation of hypersensitivity; Any process that modulates the frequency, rate, or extent of hypersensitivity. (Gene Ontology, GO_0002883))
FGF10 (positive regulation of urothelial cell proliferation; Any process that activates or increases the rate or extent of urothelial cell proliferation. (Gene Ontology, GO_0050677))
AGMAT, AZIN1, AZIN2, SLC25A21 (putrescine biosynthetic process from arginine; The chemical reactions and pathways resulting in the formation of putrescine, 1,4-diaminobutane, from other compounds, including arginine. (Gene Ontology, GO_0033388))
CRHR1, GNRHR, NIBAN2 (endocrine hormone secretion; The regulated release of a hormone into the circulatory system. (Gene Ontology, GO_0060986))
ABCB11, CES1, CLDN2 (regulation of bile acid secretion)
AURKB, BOD1, CHAMP1, RB1 (sister chromatid biorientation; The cell cycle process in which sister chromatids establish stable attachments to microtubules emanating from opposite spindle poles. (Gene Ontology, GO_0031134))
CAMTA2, HDAC4, INPP5F, TCAP (cardiac muscle adaptation; The process in which cardiac muscle adapts, with consequent modifications to structural and/or functional phenotypes, in response to a stimulus. Stimuli include contractile activity, loading conditions, substrate supply, and environmental factors. (Gene Ontology, GO_0014887))
ADAM10 (constitutive protein ectodomain proteolysis; The proteolytic cleavage of transmembrane proteins and release of their ectodomain that occurs constantly, regardless of environmental conditions or demands. (Gene Ontology, GO_0051089))
URAD (urate catabolic process; The chemical reactions and pathways resulting in the breakdown of urate, the anion of uric acid, 2,6,8-trioxypurine. (Gene Ontology, GO_0019628))
ADPRHL1 (cardiac chamber ballooning)
CPAMD8, KPNA4, TGM2 (catecholamine secretion; The regulated release of catecholamines by a cell. The catecholamines are a group of physiologically important biogenic amines that possess a catechol (3,4-dihydroxyphenyl) nucleus and are derivatives of 3,4-dihydroxyphenylethylamine. (Gene Ontology, GO_0050432))
CST3 (regulation of elastin catabolic process; Any process that modulates the rate, frequency or extent of elastin catabolism, the chemical reactions and pathways resulting in the breakdown of elastin. (Gene Ontology, GO_0060310))
HPRT1 (IMP salvage; Any process which produces inosine monophosphate from derivatives of it, without de novo synthesis. (Gene Ontology, GO_0032264))
SOX30 (proacrosomal vesicle fusion)
DAO (D-alanine catabolic process; The chemical reactions and pathways resulting in the breakdown of D-alanine, the D-enantiomer of the amino acid alanine. (Gene Ontology, GO_0055130))
ADPRS, SOD1, SOD2 (response to superoxide; Any process that results in a change in state or activity of a cell or an organism (in terms of movement, secretion, enzyme production, gene expression, etc.) as a result of a superoxide stimulus. Superoxide is the anion, oxygen-, formed by addition of one electron to dioxygen (O2) or any compound containing the superoxide anion. (Gene Ontology, GO_0000303))
THNSL2 (2-oxobutyrate biosynthetic process; The chemical reactions and pathways resulting in the formation of 2-oxobutyrate, the anion of the organic acid 2-oxobutyric acid, which contains a ketone group on carbon 2. (Gene Ontology, GO_0046360))
SAT2, SATL1, SLC38A1 (spermidine acetylation; The modification of spermidine by addition of acetyl groups. (Gene Ontology, GO_0032918))
UBIAD1 (vitamin K biosynthetic process; The chemical reactions and pathways resulting in the formation of any of the forms of vitamin K, quinone-derived vitamins which are involved in the synthesis of blood-clotting factors in mammals. (Gene Ontology, GO_0042371))
HHAT (N-terminal protein palmitoylation; The covalent attachment of a palmitoyl group to the N-terminal amino acid residue of a protein. (Gene Ontology, GO_0006500))
FERMT1, KRT16, KRT2, LRG1 (keratinocyte migration; The directed movement of a keratinocyte, epidermal cells which synthesize keratin, from one site to another. (Gene Ontology, GO_0051546))
CACNA1H, CYP11A1, CYP11B1, CYP11B2, HSD11B2 (cortisol metabolic process; The chemical reactions and pathways involving cortisol, the steroid hormone 11-beta-17,21-trihydroxypregn-4-ene-3,20-dione. Cortisol is synthesized from cholesterol in the adrenal gland and controls carbohydrate, fat and protein metabolism and has anti-inflammatory properties. (Gene Ontology, GO_0034650))
IDH1, IDH2, IDH3A, IDH3B, IDH3G (isocitrate metabolic process; The chemical reactions and pathways involving isocitrate, the anion of isocitric acid, 1-hydroxy-1,2,3-propanetricarboxylic acid. Isocitrate is an important intermediate in the TCA cycle and the glycoxylate cycle. (Gene Ontology, GO_0006102))
PLCB1 (negative regulation of monocyte extravasation; Any process that stops, prevents or reduces the frequency, rate or extent of monocyte extravasation. (Gene Ontology, GO_2000438))
POFUT3 (neuronal stem cell division; The self-renewing division of a neuronal stem cell. (Gene Ontology, GO_0036445))
